Gene set: krt13
Organism: Homo sapiens
Source: Harmonizome dataset GeneRIF Biological Term Annotations
Set type: biological term
Association: gene-biological term associations from literature-supported statements describing functions of genes
Measurement: association by literature curation
keratin 13, type I. The protein encoded by this gene is a member of the keratin gene family. The keratins are intermediate filament proteins responsible for the structural integrity of epithelial cells and are subdivided into cytokeratins and hair keratins. Most of the type I cytokeratins consist of acidic proteins which are arranged in pairs of heterotypic keratin chains. This type I cytokeratin is paired with keratin 4 and expressed in the suprabasal layers of non-cornified stratified epithelia. Mutations in this gene and keratin 4 have been associated with the autosomal dominant disorder White Sponge Nevus. The type I cytokeratins are clustered in a region of chromosome 17q21.2. Alternative splicing of this gene results in multiple transcript variants; however, not all variants have been described. [provided by RefSeq, Jul 2008] (NCBI Entrez Gene Database, 3860)

Genes (2):
ESR1, KRT13
